# ciliary zone

Organism: Danio rerio
Source: FishEnrichr library Anatomy GeneRIF Predicted zscore
Set type: genes predicted for the term from their co-expression with genes already linked to it

Genes (32):
ahi1 aldh1a2 anln brca2 cdh1 cdkl1 cetn4 cftr foxj1a gsdf hmmr ift172 ift38 ift57 ift88 kif11 map9 mmp15b mmp9 mustn1a ncln notch1b notch3 oc90 plxnb2a.1
prdm5 rnf213a slc2a10 spra stat3 tmem67 trpv4
